microRNA set: glucose homeostasis
Species: Mus musculus
Database: miEAA, miRPathDB GO Biological process mature

microRNAs (6):
- mmu-miR-206-3p
- mmu-miR-378b
- mmu-miR-142a-5p
- mmu-miR-151-3p
- mmu-miR-33-5p
- mmu-miR-463-3p
